Organism: Rattus norvegicus
Source: Gene Ontology annotations
Aspect: biological process
Evidence codes: IEP expression pattern; IMP mutant phenotype; ISO sequence orthology; ISS sequence or structural similarity

Genes annotated directly (16):
- Adh4 (alcohol dehydrogenase 4 (class II), pi polypeptide): involved in, IEP PMID:11095078
- Axl (Axl receptor tyrosine kinase): acts upstream of or within, ISO
- Bmp2 (bone morphogenetic protein 2): involved in, IEP PMID:15283681
- Bmpr1b (bone morphogenetic protein receptor type 1B): involved in, ISO
- Chga (chromogranin A): involved in, IEP PMID:12873792
- Chrna7 (cholinergic receptor nicotinic alpha 7 subunit): acts upstream of or within, ISO
- Egfr (epidermal growth factor receptor): involved in, IMP PMID:11796513
- Fas (Fas cell surface death receptor): involved in, IEP PMID:16461545
- Gabrb1 (gamma-aminobutyric acid type A receptor subunit beta1): involved in, IEP PMID:16226387
- Gdf10 (growth differentiation factor 10): involved in, IEP PMID:12741959
- Gnrh1 (gonadotropin releasing hormone 1): involved in, IEP PMID:16672174
- Nhlh2 (nescient helix loop helix 2): acts upstream of or within, ISO
- Prl (prolactin): involved in, IEP PMID:17499646
- Serpinf1 (serpin family F member 1): involved in, IEP PMID:23466670
- Timp4 (TIMP metallopeptidase inhibitor 4): involved in, IEP PMID:12493716
- Tyro3 (TYRO3 protein tyrosine kinase): acts upstream of or within, ISO | involved in, ISS

Further genes annotated to more specific terms (112):
- Casp3 (caspase 3)
- Lep (leptin)
- Hspa5 (heat shock protein family A (Hsp70) member 5)
- Egr1 (early growth response 1)
- Pla2g4a (phospholipase A2 group 4A)
- Npy5r (neuropeptide Y receptor Y5)
- Notch4 (notch receptor 4)
- Fzd4 (frizzled class receptor 4)
- Nr5a2 (nuclear receptor subfamily 5, group A, member 2)
- Grk2 (G protein-coupled receptor kinase 2)
- Amh (anti-Mullerian hormone)
- Oprl1 (opioid related nociceptin receptor 1)
- Ptx3 (pentraxin 3)
- Stat5b (signal transducer and activator of transcription 5B)
- Myh9 (myosin, heavy chain 9)
- Bmp15 (bone morphogenetic protein 15)
- Schip1 (schwannomin interacting protein 1)
- Arrb2 (arrestin, beta 2)
- Esr2 (estrogen receptor 2)
- Inhba (inhibin subunit beta A)
- Casp12 (caspase 12)
- Agt (angiotensinogen)
- Mapk1 (mitogen activated protein kinase 1)
- Clu (clusterin)
- Oprm1 (opioid receptor, mu 1)
- Adnp (activity-dependent neuroprotector homeobox)
- Ca12 (carbonic anhydrase 12)
- Ereg (epiregulin)
- Oprk1 (opioid receptor, kappa 1)
- Hspa8 (heat shock protein family A (Hsp70) member 8)
- Slc26a6 (solute carrier family 26 member 6)
- Adrb2 (adrenoceptor beta 2)
- Zfp830 (zinc finger protein 830)
- Sirt1 (sirtuin 1)
- Cyp19a1 (cytochrome P450, family 19, subfamily a, polypeptide 1)
- Sgpl1 (sphingosine-1-phosphate lyase 1)
- Mmp7 (matrix metallopeptidase 7)
- Has2 (hyaluronan synthase 2)
- Fshb (follicle stimulating hormone subunit beta)
- Nr5a1 (nuclear receptor subfamily 5, group A, member 1)
- Cyp1b1 (cytochrome P450, family 1, subfamily b, polypeptide 1)
- Adamts1 (ADAM metallopeptidase with thrombospondin type 1 motif, 1)
- Ncoa1 (nuclear receptor coactivator 1)
- Mmp2 (matrix metallopeptidase 2)
- Mmp19 (matrix metallopeptidase 19)
- Ptprn (protein tyrosine phosphatase, receptor type, N)
- Robo2 (roundabout guidance receptor 2)
- Ptn (pleiotrophin)
- Kiss1 (KiSS-1 metastasis-suppressor)
- Pam (peptidylglycine alpha-amidating monooxygenase)
- Mmp1 (matrix metallopeptidase 1)
- Wnt5a (Wnt family member 5A)
- Trpm2 (transient receptor potential cation channel, subfamily M, member 2)
- Afp (alpha-fetoprotein)
- Aldh1a1 (aldehyde dehydrogenase 1 family, member A1)
- Azin1 (antizyme inhibitor 1)
- Arrb1 (arrestin, beta 1)
- Erbb2 (erb-b2 receptor tyrosine kinase 2)
- Plekha1 (pleckstrin homology domain containing A1)
- Slit3 (slit guidance ligand 3)
- Gpr149 (G protein-coupled receptor 149)
- Has1 (hyaluronan synthase 1)
- Mstn (myostatin)
- Nrip1 (nuclear receptor interacting protein 1)
- Reg3b (regenerating family member 3 beta)
- Stat5a (signal transducer and activator of transcription 5A)
- Map2k6 (mitogen-activated protein kinase kinase 6)
- Lhcgr (luteinizing hormone/choriogonadotropin receptor)
- Dll4 (delta like canonical Notch ligand 4)
- Capn5 (calpain 5)
- Ddit3 (DNA-damage inducible transcript 3)
- Edn2 (endothelin 2)
- Anxa1 (annexin A1)
- Ncor2 (nuclear receptor co-repressor 2)
- Cckbr (cholecystokinin B receptor)
- Pdgfra (platelet derived growth factor receptor alpha)
- Nos3 (nitric oxide synthase 3)
- Notch1 (notch receptor 1)
- Enpp2 (ectonucleotide pyrophosphatase/phosphodiesterase 2)
- Pgr (progesterone receptor)
- Foxo3 (forkhead box O3)
- Esr1 (estrogen receptor 1)
- Cbr1l1 (carbonyl reductase 1 like 1)
- Npr2 (natriuretic peptide receptor 2)
- Ca2 (carbonic anhydrase 2)
- Pde4d (phosphodiesterase 4D)
- Ccne1 (cyclin E1)
- Casp2 (caspase 2)
- Cenpi (centromere protein I)
- Mdk (midkine)
- Ets1 (ETS proto-oncogene 1, transcription factor)
- Tnfaip6 (TNF alpha induced protein 6)
- Igf1r (insulin-like growth factor 1 receptor)
- Adrm1 (ADRM1 26S proteasome ubiquitin receptor)
- Sohlh2 (spermatogenesis and oogenesis specific basic helix-loop-helix 2)
- Mmp13 (matrix metallopeptidase 13)
- Muc4 (mucin 4, cell surface associated)
- Fshr (follicle stimulating hormone receptor)
- Cbr1l2 (carbonyl reductase 1 like 2)
- Lepr (leptin receptor)
- Oxtr (oxytocin receptor)
- A2m (alpha-2-macroglobulin)
- Fancb (FA complementation group B)
- Cbr1 (carbonyl reductase 1)
- Nppc (natriuretic peptide C)
- Pcna (proliferating cell nuclear antigen)
- Cmpk1 (cytidine/uridine monophosphate kinase 1)
- Glrx (glutaredoxin)
- Slit2 (slit guidance ligand 2)
- Chat (choline O-acetyltransferase)
- Gdf9 (growth differentiation factor 9)
- Gas2 (growth arrest-specific 2)

GO term: ovulation cycle
The type of sexual cycle seen in females, often with physiologic changes in the endometrium that recur at regular intervals during the reproductive years.
Identifier: GO:0042698
Parent terms: is a rhythmic process; is a multicellular organismal reproductive process
Child terms with annotated genes: ovulation cycle process (79); estrous cycle (38)
